Gene set: Lipid Phosphorylation (GO:0046834)
Species: Homo sapiens
Database: Enrichr library GO Biological Process 2026
Set type: genes annotated to a Gene Ontology biological process
Resource: http://www.geneontology.org/

Genes (9):
DGKA, DGKB, DGKD, DGKE, DGKG, DGKH, DGKI, DGKQ, DGKZ
